Organism: Homo sapiens
Source: ChEA3 tissue library, osteoblast
Content: genes co-expressed with the factor in samples of this tissue

Co-expressed genes (300):
LCN15, RP11-641C17.4, KNG1, PRR34, OR5BD1P, ARIH2OS, PRAMEF33, GCNT1P5, C5orf63, MTND2P12, OR4F17, RP11-380D15.2, H3C8, DSCR4, SLC2A4, OR7E156P, SV2C, DNAJC19, IGLV2-23, TAAR4P, CTD-2026D20.3, TSLIG1, OTOP2, TEX101, RP11-44M6.3,
LRAT, C19orf81, WNT10A, TRPM6, RAB44, RPL7P61, OR1I1, ACYP1, PRR23C, RP11-820K3.3, GPM6A, KLK2, ZNF771, ARMCX7P, DOCK8-AS1, NANOGP1, ZNF3, ERN2, FEZF2, SSX2, LMOD3, OR1D3P, RP11-570L14.1, C1orf167, BBIP1,
RP3-499B10.3, FSD2, GIMAP2, AC090498.1, HES2, UGT2B27P, KRT26, TUBB8P4, OR2T35, RP11-398J16.1, TARM1, OR1E3, RP11-693I21.1, RPL19P18, VENTXP5, MLIP, RPL23AP36, RIDA, KIAA1210, RPS27L, RP11-583F24.3, RBIS, GSTA9P, PRAP1, HMGB1P17,
RAB13, PDE6C, ECEL1P1, PKP4P1, GAPDHP51, PIGFP2, RP11-613M5.2, L3MBTL4, VIL1, PTCH2, MCMDC2, POU2F3, ITIH1, SIGLEC22P, NDUFAF8, B3GALT1, SNX18P23, RP11-1016B18.1, AMMECR1LP1, CH17-124M20.1, SPIB, DEMA1, ZCCHC9, TEX47, IGKV1D-17,
IFTAP, RP11-58E21.1, CICP11, RP1-296G17.3, RP11-690D19.1, RP11-759A9.2, RP11-229P13.2, TMEM78, ITGA2B, PROP1, OR5M13P, GSG1L2, PRSS29P, SLC22A10, AC092933.4, RP9P, RP11-106D4.3, SMIM8, LGALS4, MED30, RP11-169D4.3, RP11-33I11.3, SLC16A1P1, USP17L6P, NDUFB1,
CSKMT, AC004022.8, CTD-2651C21.3, RNF19BPY, RP11-247I13.6, CTD-2396E7.7, LL22NC03-88E1.17, DEFB105A, OR7E145P, CDC26, INSM2, BTBD17, CTB-70D19.1, RP11-521C20.1, OR4F15, RP11-54C4.2, OR7A15P, RAB28P1, KGD4, IL23R, SERPINA2, ADAM2, TCEAL5, IGLV6-57, UBE2WP1,
AP001052.1, WASHC2EP, NCR1, RP11-496B10.1, REM2, BCL9P1, TRAJ16, CRYBA1, TMPRSS11E, CTRC, ZNF648, RP11-321E2.8, RP11-321E2.9, OR4C48P, ZNF965P, GKAP1, TRPM5, COX6C, CETN1, RP11-358D17.1, KRTAP10-2, MTCO2P31, RP5-1128N12.2, AC055733.1, RPS23P6,
LCE1E, FRG2IP, OR4C7P, RP11-3K16.1, RP11-639F1.2, MTCO3P20, RP11-844G16.1, IGHV1-3, CRIPT, RBMY1J, HMX2, MARK2P5, RP11-158I3.1, AC010412.1, AC022405.1, CYP4F44P, RP11-515C16.1, UGT2B28, OR51A8P, RP11-580P21.1, KRTAP10-12, AC006326.3, TRIM60, TRAJ42, HBA1,
GOLGA5P1, OSBPL9P4, RP11-630H24.3, SOX14, ADGRE1, FAM30B, AC138623.1, AF228730.5, BCRP6, DHFRP2, DUXAP3, RP11-104D21.2, RP11-191L9.5, RP11-399L7.3, RP11-463J7.3, RP11-488I4.2, RP11-507F16.1, RPSAP65, TRAPPC2P7, TRBV7-7, AC009892.2, AC079907.1, CTB-49A3.1, FLT1P1, HMGN2P22,
KRT18P43, LOC401913, MED13P1, MTND1P17, OR4A21P, RBMY1F, RHAG, RP11-10F11.3, RP11-12N13.2, RP11-368M16.8, RP11-393B14.2, RP11-424I3.1, RP11-812E19.13, RPL12P5, ELOCP12, ELOCP6, VN1R65P, AC073476.1, RP11-98P2.1, SYCE1L, RP11-270C12.3, GU182352.1, ACYP2, HNRNPA1P3, RP11-66N5.2,
TEX13D, AC009541.1, RP13-726E6.2, RP11-603J24.7, RP11-263C16.2, CYP2F1, TZMP1, MTCYBP29, GCHFR, CTD-2037K23.1, OR4A5, RPSAP67, RP11-427E4.1, RPL17P2, CKS1BP7, LINC02694, GUCA2B, APOC3, KRT126P, OR2AK2, RP11-107P7.6, KRT8P7, OR6C64P, RP1-101K10.4, C9orf152,
RP11-134L4.2, RP11-508N22.6, H1-3, C16orf54, SPATA31D4, ENY2, RP11-404F10.5, RP1-249H1.3, RPL31, KRTAP4-4, LHX3, MYT1, KCNJ16, NDUFB3, EPS8L3, PECAM1, RP3-344J20.3, RP11-662I13.1, HNRNPH1P2, CFAP68, C22orf39, HHATL, RP11-229C3.4, SPAG16, AAMDC

Transcription factor: MSANTD1 (Myb/SANT DNA binding domain containing 1)
